# regulation of Wnt signaling pathway, calcium modulating pathway

Organism: Danio rerio
Source: Gene Ontology annotations
Aspect: biological process
Evidence codes: IGI genetic interaction; IMP mutant phenotype

Any process that modulates the frequency, rate or extent of the series of molecular signals initiated by binding of a Wnt protein to a receptor on the surface of the target cell where activated receptors leads to an increase in intracellular calcium and activation of protein kinase C (PKC).

Genes annotated directly (2):
- rgs3a (regulator of G protein signaling 3a): acts upstream of or within, IGI with ZFIN:ZDB-MRPHLNO-090915-1 PMID:20628572
- wnt5b (wingless-type MMTV integration site family, member 5b): acts upstream of or within, IGI with ZFIN:ZDB-MRPHLNO-110523-7 PMID:20628572; IMP PMID:20628572

Further genes annotated to more specific terms (1):
- vangl2 (VANGL planar cell polarity protein 2)

Identifier: GO:0008591
Synonyms: regulation of frizzled-2 signaling pathway; regulation of frizzled-2 signalling pathway; regulation of Wnt receptor signaling pathway, calcium modulating pathway; regulation of Wnt-activated signaling pathway, calcium modulating pathway
Parent terms: is a regulation of non-canonical Wnt signaling pathway
Regulates: regulates Wnt signaling pathway, calcium modulating pathway
Child terms with annotated genes: negative regulation of Wnt signaling pathway, calcium modulating pathway (1); positive regulation of Wnt signaling pathway, calcium modulating pathway (1)
